Organism: Canis lupus familiaris
Source: Gene Ontology annotations
Aspect: biological process
Evidence codes: IBA biological aspect of ancestor; IEA electronic annotation

Genes annotated directly (2):
- DAXX (death domain associated protein): involved in, IBA
- PAWR (pro-apoptotic WT1 regulator): involved in, IBA

Genes annotated directly: involved in, IEA (21):
ANXA6 APAF1 BCL10 CARD9 CASP8AP2 CAV1 CRADD DAP DAPK1 DIABLO DIDO1 FADD FASLG HIP1 MAP3K5 MLLT11 P2RX4 PDE3A PYCARD SGPL1 SYK

Genes annotated directly: involved in, IBA; IEA (4):
A0A8I3P1P7, DAPL1, TFPT, TM2D1

Further genes annotated to more specific terms (127):
- TNFSF12 (tumor necrosis factor (ligand) superfamily, member 12)
- BLOC1S2 (biogenesis of lysosomal organelles complex 1 subunit 2)
- ATM (ATM serine/threonine kinase)
- MCL1 (MCL1 apoptosis regulator, BCL2 family member)
- NGF (nerve growth factor)
- IL18 (interleukin 18)
- PPP1R13B (protein phosphatase 1 regulatory subunit 13B)
- GGCT (gamma-glutamylcyclotransferase)
- NGFR (nerve growth factor receptor)
- BAG3 (BAG cochaperone 3)
- INHBA (inhibin subunit beta A)
- CDIP1 (cell death inducing p53 target 1)
- ERO1A (endoplasmic reticulum oxidoreductase 1 alpha)
- MYBBP1A (MYB binding protein 1a)
- NFKBIZ (NFKB inhibitor zeta)
- BCL2L2 (BCL2 like 2)
- BAX (BCL2 associated X, apoptosis regulator)
- PMAIP1 (phorbol-12-myristate-13-acetate-induced protein 1)
- ATF2 (activating transcription factor 2)
- SIVA1 (SIVA1 apoptosis inducing factor)
- DDX5 (DEAD-box helicase 5)
- SELENOK (selenoprotein K)
- HIP1R (huntingtin interacting protein 1 related)
- ATF4 (activating transcription factor 4)
- CARD8 (caspase recruitment domain family member 8)
- CLU (clusterin)
- A0A8I3MTT2
- PDK2 (pyruvate dehydrogenase kinase 2)
- BCL2L11 (BCL2 like 11)
- TMEM238L (transmembrane protein 238 like)
- CASP9 (caspase 9)
- IFI27L2 (interferon alpha inducible protein 27 like 2)
- PDPK1 (3-phosphoinositide dependent protein kinase 1)
- HIC1 (HIC ZBTB transcriptional repressor 1)
- ERBB3 (erb-b2 receptor tyrosine kinase 3)
- TP53BP2 (tumor protein p53 binding protein 2)
- CD70 (CD70 molecule)
- DNAJC10 (DnaJ heat shock protein family (Hsp40) member C10)
- ERN1 (endoplasmic reticulum to nucleus signaling 1)
- EP300 (E1A binding protein p300)
- ERN2 (endoplasmic reticulum to nucleus signaling 2)
- TMEM109 (transmembrane protein 109)
- SMAD4 (SMAD family member 4)
- TMEM117 (transmembrane protein 117)
- TGFB1 (transforming growth factor beta 1)
- BAD (BCL2 associated agonist of cell death)
- ITGAV (integrin subunit alpha V)
- RIPK1 (receptor interacting serine/threonine kinase 1)
- IFNG (interferon gamma)
- DAB2IP (DAB2 interacting protein)
- TOPORS (TOP1 binding arginine/serine rich protein, E3 ubiquitin ligase)
- STK25 (serine/threonine kinase 25)
- BNIP3L (BCL2 interacting protein 3 like)
- DDIT3 (DNA damage inducible transcript 3)
- G0S2 (G0/G1 switch 2)
- IL12A (interleukin 12A)
- E2F1 (E2F transcription factor 1)
- CDKN1A (cyclin dependent kinase inhibitor 1A)
- BID (BH3 interacting domain death agonist)
- A0A8I3MAL8
- BCL2A1 (BCL2 related protein A1)
- DEDD2 (death effector domain containing 2)
- STK11 (serine/threonine kinase 11)
- LGALS12 (galectin 12)
- CD27 (CD27 molecule)
- FHIT (fragile histidine triad diadenosine triphosphatase)
- PDCD10 (programmed cell death 10)
- QRICH1 (glutamine rich 1)
- GSK3B (glycogen synthase kinase 3 beta)
- BCL2 (BCL2 apoptosis regulator)
- BAK1 (BCL2 antagonist/killer 1)
- AEN (apoptosis enhancing nuclease)
- NLRP1 (NLR family pyrin domain containing 1)
- EPHA2 (EPH receptor A2)
- TGFB2 (transforming growth factor beta 2)
- CRIP1 (cysteine rich protein 1)
- DYRK2 (dual specificity tyrosine phosphorylation regulated kinase 2)
- TRIB3 (tribbles pseudokinase 3)
- TP53 (tumor protein p53)
- TNF (tumor necrosis factor)
- LOC102153893 (RING finger protein 224-like)
- IER3 (immediate early response 3)
- A0A8I3P0M8
- COA8 (cytochrome c oxidase assembly factor 8)
- BCL2L1 (BCL2 like 1)
- DDX47 (DEAD-box helicase 47)
- TRADD (TNFRSF1A associated via death domain)
- HTRA2 (HtrA serine peptidase 2)
- BAG6 (BAG cochaperone 6)
- A0A8I3PVH6
- BBC3 (BCL2 binding component 3)
- CASP3 (caspase 3)
- A0A8I3QT53
- CHEK2 (checkpoint kinase 2)
- DEDD (death effector domain containing)
- IKBKE (inhibitor of nuclear factor kappa B kinase subunit epsilon)
- A0A8I3MH97
- GABARAP (GABA type A receptor-associated protein)
- A0A8I3MHY8
- RRP8 (ribosomal RNA processing 8)
- RNF186 (ring finger protein 186)
- HIPK2 (homeodomain interacting protein kinase 2)
- POU4F1 (POU class 4 homeobox 1)
- PDK1 (pyruvate dehydrogenase kinase 1)
- PHLDA3 (pleckstrin homology like domain family A member 3)
- HIPK1 (homeodomain interacting protein kinase 1)
- FAS (Fas cell surface death receptor)
- ZNF622 (zinc finger protein 622)
- BNIP3 (BCL2 interacting protein 3)
- BOK (BCL2 family apoptosis regulator BOK)
- PRKDC (protein kinase, DNA-activated, catalytic subunit)
- HSF4 (heat shock transcription factor 4)
- CEBPB (CCAAT enhancer binding protein beta)
- TNFRSF1B (TNF receptor superfamily member 1B)
- CASP8 (caspase 8)
- JMY (junction mediating and regulatory protein, p53 cofactor)
- DELE1 (DAP3 binding cell death enhancer 1)
- LOC100688321 (tumor necrosis factor receptor superfamily member 26-like)
- GSK3A (glycogen synthase kinase 3 alpha)
- ACVR1B (activin A receptor type 1B)
- TP63 (tumor protein p63)
- UACA (uveal autoantigen with coiled-coil domains and ankyrin repeats)
- RNF41 (ring finger protein 41)
- IFI6 (interferon alpha inducible protein 6)
- ZDHHC3 (zinc finger DHHC-type palmitoyltransferase 3)
- PML (PML nuclear body scaffold)
- FNIP2 (folliculin interacting protein 2)

GO term: apoptotic signaling pathway
The series of molecular signals which triggers the apoptotic death of a cell. The pathway starts with reception of a signal, and ends when the execution phase of apoptosis is triggered.
Identifier: GO:0097190
Synonyms: apoptotic signalling pathway; induction of apoptosis by extracellular signals
Parent terms: is a signal transduction; part of apoptotic process
Child terms with annotated genes: release of cytochrome c from mitochondria (18); extrinsic apoptotic signaling pathway (52); intrinsic apoptotic signaling pathway (90); mitochondrial outer membrane permeabilization (5)
